Organism: Canis lupus familiaris
Source: Gene Ontology annotations
Aspect: molecular function
Evidence codes: IBA biological aspect of ancestor; IEA electronic annotation

Genes annotated directly (3):
- GPR173 (G protein-coupled receptor 173): enables, IBA; IEA
- GNRHR: enables, IBA; IEA
- A0A8I3P898: enables, IBA; IEA

GO term: gonadotropin-releasing hormone receptor activity
Combining with gonadotropin-releasing hormone to initiate a change in cell activity. Gonadotropin-releasing hormone (GnRH) is a peptide hormone responsible for the release of follicle-stimulating hormone (FSH) and luteinizing hormone (LH) from the anterior pituitary. GnRH is synthesized and released by the hypothalamus.
Identifier: GO:0004968
Synonyms: GnRH receptor activity; gonadotrophin-releasing hormone receptor activity
Parent terms: is a G protein-coupled receptor activity; is a protein-hormone receptor activity
